microRNA set: mitochondrial translational termination (GO:0070126)
Species: Homo sapiens
Database: miEAA, GO Annotations indirect mature

microRNAs (82):
- hsa-let-7b-5p
- hsa-miR-103a-2-5p
- hsa-miR-1205
- hsa-miR-125b-5p
- hsa-miR-126-5p
- hsa-miR-1286
- hsa-miR-1343-3p
- hsa-miR-17-5p
- hsa-miR-18a-3p
- hsa-miR-196a-5p
- hsa-miR-1976
- hsa-miR-199a-3p
- hsa-miR-199b-3p
- hsa-miR-208a-5p
- hsa-miR-208b-5p
- hsa-miR-216b-3p
- hsa-miR-222-5p
- hsa-miR-223-3p
- hsa-miR-26a-5p
- hsa-miR-26b-5p
- hsa-miR-3074-5p
- hsa-miR-3129-5p
- hsa-miR-3140-3p
- hsa-miR-3180-5p
- hsa-miR-3184-5p
- hsa-miR-323a-5p
- hsa-miR-33a-5p
- hsa-miR-342-3p
- hsa-miR-3529-5p
- hsa-miR-374c-5p
- hsa-miR-375-3p
- hsa-miR-379-5p
- hsa-miR-423-5p
- hsa-miR-4267
- hsa-miR-4418
- hsa-miR-4451
- hsa-miR-4464
- hsa-miR-4477a
- hsa-miR-4536-5p
- hsa-miR-4650-3p
- hsa-miR-4688
- hsa-miR-4697-3p
- hsa-miR-4722-3p
- hsa-miR-4722-5p
- hsa-miR-4748
- hsa-miR-508-5p
- hsa-miR-509-3-5p
- hsa-miR-509-5p
- hsa-miR-514a-3p
- hsa-miR-514b-3p
- hsa-miR-549a-3p
- hsa-miR-6085
- hsa-miR-6134
- hsa-miR-629-5p
- hsa-miR-6512-3p
- hsa-miR-655-3p
- hsa-miR-660-3p
- hsa-miR-6720-5p
- hsa-miR-6727-3p
- hsa-miR-6742-3p
- hsa-miR-6743-5p
- hsa-miR-6747-3p
- hsa-miR-6783-3p
- hsa-miR-6791-3p
- hsa-miR-6802-5p
- hsa-miR-6813-5p
- hsa-miR-6815-3p
- hsa-miR-6815-5p
- hsa-miR-6829-3p
- hsa-miR-6839-3p
- hsa-miR-6849-3p
- hsa-miR-6852-5p
- hsa-miR-6865-5p
- hsa-miR-6873-5p
- hsa-miR-7152-5p
- hsa-miR-766-3p
- hsa-miR-7850-5p
- hsa-miR-7854-3p
- hsa-miR-873-5p
- hsa-miR-876-3p
- hsa-miR-936
- hsa-miR-939-3p
